positive regulation of macrophage apoptotic process
Homo sapiens, Gene Ontology annotations

Any process that activates or increases the frequency, rate or extent of macrophage apoptotic process.

Identifier: GO:2000111
Parent terms: is a positive regulation of myeloid cell apoptotic process; is a positive regulation of leukocyte apoptotic process; is a regulation of macrophage apoptotic process
Regulates: positively regulates macrophage apoptotic process
Aspect: biological process
Evidence codes: IEA electronic annotation; IMP mutant phenotype; ISS sequence or structural similarity

Genes annotated directly (4):
- SIRT1 (sirtuin 1): involved in, ISS; IEA
- CDKN2A (cyclin dependent kinase inhibitor 2A): involved in, IEA; ISS PMID:20381282
- MEF2C (myocyte enhancer factor 2C): involved in, ISS
- MIAT (myocardial infarction associated transcript): involved in, IMP (occurs in macrophage; part of defense response to bacterium) PMID:34454184
